pulmonary venoocclusive disease 1
Drosophila melanogaster, Alliance of Genome Resources disease annotations

A pulmonary venoocclusive disease that has material basis in heterozygous mutation in the BMPR2 gene on chromosome 2q33.

Identifier: DOID:0081268
Synonyms: pulmonary veno-occlusive disease 1; pulmonary venoocclusive disease 1, autosomal dominant; PVOD1
Parent terms: is a autosomal dominant disease; is a pulmonary venoocclusive disease
Evidence codes: IEA electronic annotation

Associated genes (1):
- wit (wishful thinking): implicated via orthology, IEA based on BMPR2 (Hsa)
